Relations of Homo sapiens CMTR2 in MSigDB transcription factor motif sets, through Pathway Commons

CMTR2 has its expression controlled by ELK1; VSX1.